Structure: hermaphrodite somatic gonadal cell
Species: Caenorhabditis elegans
Database: Alliance of Genome Resources curated wild-type expression
Description: somatic (not germline) cell of the hermaphrodite gonad.
Identifier: WBbt:0007815
Parent terms: is a Cell; part of hermaphrodite gonad; part of somatic gonad
Child terms with annotated genes: anchor cell (85); dorsal uterine precursor cell (1); gonadal sheath cell (250); dorsal uterine cell (7); uterine toroidal epithelial cell (50); uterine seam cell (44); uterine-vulval cell (54); hermaphrodite distal tip cell (194); spermathecal cell (4); spermathecal-uterine valve cell (26); spermathecal-uterine core cell (2)
Further genes annotated only to more specific terms: 561

Genes expressed here (1):
- fos-1 (Transcription factor fos-1): (L3 larva Ce, in situ reporter) PMID:22901814
